DCLK3 (doublecortin like kinase 3)
Homo sapiens, KEA3, BioGRID 2021 library

Content: binding partners from BioGRID

Interacting proteins (2):
- CDK5 (cyclin dependent kinase 5)
- PSMA3 (proteasome 20S subunit alpha 3)
